Panel: Microcephalic Primordial Dwarfism and Slender bone dysplasias
Species: Homo sapiens
Database: PanelApp Australia gene panels (green: diagnostic grade; amber: borderline; red: low evidence)
Parent terms: is a Skeletal disorders

Genes on the panel (21):
- COG4 (component of oligomeric golgi complex 4): green, (monoallelic; Saul-Wilson syndrome, OMIM:618150; Microcephalic osteodysplastic dysplasia, Saul-Wilson type, MONDO:0019407) PMID:30290151
- FAM111A (FAM111 trypsin like peptidase A): green, (monoallelic; Gracile bone dysplasia 602361; Kenny-Caffey syndrome, type 2 127000)
- TRAIP (TRAF interacting protein): green, (biallelic; Seckel syndrome 9, MIM# 616777) PMID:26595769
- CDKN1C (cyclin dependent kinase inhibitor 1C): green, (monoallelic; IMAGE syndrome 614732)
- CCDC8 (coiled-coil domain containing 8 subunit of 3M complex): green, (biallelic; 3-M syndrome 3, 614205) PMID:21737058
- OBSL1 (obscurin like cytoskeletal adaptor 1): green, (biallelic; 3-M syndrome 2, MIM #612921) PMID:21737058 PMID:19481195
- CUL7 (cullin 7): green, (biallelic; 3-M syndrome 1 273750)
- PRIM1 (DNA primase subunit 1): amber, (biallelic; Primordial dwarfism-immunodeficiency-lipodystrophy syndrome, MIM# 620005) PMID:33060134
- POLE (DNA polymerase epsilon, catalytic subunit): green, (biallelic; INTRAUTERINE GROWTH RETARDATION, METAPHYSEAL DYSPLASIA, ADRENAL HYPOPLASIA CONGENITA, GENITAL ANOMALIES, AND IMMUNODEFICIENCY MIM 618336)
- LARP7 (La ribonucleoprotein 7, transcriptional regulator): green, (biallelic; Alazami syndrome, MIM# 615071; Microcephalic primordial dwarfism, Alazami type MONDO:0014031) PMID:22865833 PMID:21937992
- RBBP8 (RB binding protein 8, endonuclease): green, (biallelic)
- CEP152 (centrosomal protein 152): green, (biallelic; Seckel syndrome 5, MIM# 613823; MONDO:0013443) PMID:21131973
- XRCC4 (X-ray repair cross complementing 4): green, (biallelic; Short stature, microcephaly, and endocrine dysfunction (MIM#616541)) PMID:25728776
- ATR (ATR checkpoint kinase): green, (biallelic)
- RNU4ATAC (RNA, U4atac small nuclear): green, (biallelic; Roifman syndrome 616651; Microcephalic osteodysplastic primordial dwarfism, type I 210710)
- CEP295 (centrosomal protein 295): green, (biallelic; Seckel syndrome 11, OMIM # 620767)
- DNA2 (DNA replication helicase/nuclease 2): green, (biallelic; Seckel syndrome 8, MIM#615807) PMID:24389050 PMID:31045292
- CENPE (centromere protein E): red, (biallelic; Microcephaly 13, primary, autosomal recessive (MIM#616051)) PMID:24748105 PMID:30086807
- PCNT (pericentrin): green, (biallelic; Microcephalic osteodysplastic primordial dwarfism, type II, MIM# 210720; MONDO:0008872) PMID:18174396 PMID:12210304
- TBCE (tubulin folding cofactor E): green, (biallelic; Kenny-Caffey syndrome, type 1 244460.; Hypoparathyroidism-retardation-dysmorphism syndrome 241410)
- CRIPT (CXXC repeat containing interactor of PDZ3 domain): green, (biallelic; Short stature with microcephaly and distinctive facies (MIM#615789); Rothmund-Thomson syndrome MONDO:0010002) PMID:24389050 PMID:27250922
